# KEGG_MEDICUS_REFERENCE_LORICRIN_OLIGOMERIZATION_WITH_SMALL_PROLINE_RICH_PROTEINS_AND_FURTHER_STABILIZATION

Organism: Homo sapiens
Source: MSigDB 2026.2.Hs, KEGG MEDICUS pathways

Pathway Definition from KEGG: LOR+SPRR,TCHH -- TGM3 -> (LOR+SPRR,TCHH) -- TGM1 -> (IVL+LOR+SPRR,TCHH). Loricrin oligomerization with small proline-rich proteins and further stabilization. Pathway ID: N01924. Pathway type: Reference. Pathway class: nt06545 Cornified envelope formation.

Members (8):
IVL, LORICRIN, SPRR3, SPRR1A, TGM1, SPRR2A, TGM3, TCHH

Exact source: N01924
